GO term: regulation of Cdc42 protein signal transduction
Species: Mus musculus
Database: Gene Ontology annotations
Description: Any process that modulates the frequency, rate or extent of Cdc42 protein signal transduction.
Identifier: GO:0032489
Parent terms: is a regulation of Rho protein signal transduction
Regulates: regulates Cdc42 protein signal transduction
Aspect: biological process
Evidence codes: IBA biological aspect of ancestor; IDA direct assay; IEA electronic annotation; IMP mutant phenotype; ISO sequence orthology; ISS sequence or structural similarity

Genes annotated directly (7):
- Ccl19 (C-C motif chemokine ligand 19): involved in, IDA PMID:12609829
- Arhgef16 (Rho guanine nucleotide exchange factor 16): involved in, IBA; IEA; ISO
- Ralbp1 (ralA binding protein 1): involved in, ISS
- Apoc3 (apolipoprotein C-III): involved in, ISO
- Nrp1 (neuropilin 1): involved in, IMP (part of neuropilin signaling pathway; part of integrin-mediated signaling pathway; causally upstream of positive regulation of cell migration involved in sprouting angiogenesis) PMID:26051942; IEA; ISO
- Ccr7 (C-C motif chemokine receptor 7): involved in, IDA PMID:12609829
- Rit2 (Ras-like without CAAX 2): involved in, IDA (part of positive regulation of neuron projection development) PMID:14662747

Genes annotated directly: involved in, IEA; ISO (5):
- Abca1 (ATP-binding cassette, sub-family A member 1)
- Abl1 (Abl proto-oncogene 1, non-receptor tyrosine kinase)
- Apoa1 (apolipoprotein A-I)
- Apoe (apolipoprotein E)
- Tax1bp3 (Tax1 (human T cell leukemia virus type I) binding protein 3)
